mRpL1
Drosophila melanogaster, FlyEnrichr library KEGG 2019

Set type: genes taking part in a curated pathway

Genes (66):
- mRpL11 (mitochondrial ribosomal protein L11)
- RpL19 (Ribosomal protein L19)
- 5SrRNA:CR33409 (5S ribosomal RNA)
- 5SrRNA:CR33424 (5S ribosomal RNA)
- RpS26 (Ribosomal protein S26)
- RpL40 (Ribosomal protein L40)
- mt:lrRNA (mitochondrial large ribosomal RNA)
- 5SrRNA:CR33413 (5S ribosomal RNA)
- 5SrRNA:CR33431 (5S ribosomal RNA)
- 5SrRNA:CR33405 (5S ribosomal RNA)
- mt:srRNA (mitochondrial small ribosomal RNA)
- RpLP2 (Ribosomal protein LP2)
- RpL27A (Ribosomal protein L27A)
- RpS27 (Ribosomal protein S27)
- 5SrRNA:CR33418 (5S ribosomal RNA)
- 5SrRNA:CR33423 (5S ribosomal RNA)
- mRpL9 (mitochondrial ribosomal protein L9)
- mRpL14 (mitochondrial ribosomal protein L14)
- 5SrRNA:CR33437 (5S ribosomal RNA)
- 5SrRNA:CR33436 (5S ribosomal RNA)
- 28SrRNA:CR45844 (28S ribosomal RNA:CR45844)
- RpL18A (Ribosomal protein L18A)
- 5SrRNA:CR33433 (5S ribosomal RNA)
- mRpL10 (mitochondrial ribosomal protein L10)
- 5SrRNA:CR33425 (5S ribosomal RNA)
- mRpL13 (mitochondrial ribosomal protein L13)
- 5SrRNA:CR33406 (5S ribosomal RNA)
- 5SrRNA:CR33362 (5S ribosomal RNA)
- 5SrRNA:CR33414 (5S ribosomal RNA)
- mRpS11 (mitochondrial ribosomal protein S11)
- mRpL18 (mitochondrial ribosomal protein L18)
- mRpL19 (mitochondrial ribosomal protein L19)
- 5SrRNA:CR33432 (5S ribosomal RNA)
- mRpL3 (mitochondrial ribosomal protein L3)
- RpL14 (Ribosomal protein L14)
- RpL41 (Ribosomal protein L41)
- 5SrRNA:CR33408 (5S ribosomal RNA)
- mRpL21 (mitochondrial ribosomal protein L21)
- 5SrRNA:CR33415 (5S ribosomal RNA)
- 5SrRNA:CR33430 (5S ribosomal RNA)
- 5SrRNA:CR33420 (5S ribosomal RNA)
- 5SrRNA:CR33412 (5S ribosomal RNA)
- mRpL4 (mitochondrial ribosomal protein L4)
- RpLP0 (Ribosomal protein LP0)
- 5SrRNA:CR33422 (5S ribosomal RNA)
- mRpL15 (mitochondrial ribosomal protein L15)
- 5SrRNA:CR33419 (5S ribosomal RNA)
- 5SrRNA:CR33360 (5S ribosomal RNA)
- mRpL12 (mitochondrial ribosomal protein L12)
- 5SrRNA:CR33417 (5S ribosomal RNA)
- RpS29 (Ribosomal protein S29)
- 5SrRNA:CR33411 (5S ribosomal RNA)
- RpL17 (Ribosomal protein L17)
- 5SrRNA:CR33434 (5S ribosomal RNA)
- mRpL20 (mitochondrial ribosomal protein L20)
- mRpL17 (mitochondrial ribosomal protein L17)
- 5SrRNA:CR33410 (5S ribosomal RNA)
- 5SrRNA:CR33421 (5S ribosomal RNA)
- RpL15 (Ribosomal protein L15)
- mRpL16 (mitochondrial ribosomal protein L16)
- 5SrRNA:CR33435 (5S ribosomal RNA)
- RpL18 (Ribosomal protein L18)
- 5SrRNA:CR33407 (5S ribosomal RNA)
- RpLP1 (Ribosomal protein LP1)
- mRpL2 (mitochondrial ribosomal protein L2)
- 5SrRNA:CR33426 (5S ribosomal RNA)
